photoreceptor ribbon synapse
Homo sapiens, Gene Ontology annotations

A ribbon synapse between a retinal photoreceptor cell (rod or cone) and a retinal bipolar cell. These contain a plate-like synaptic ribbon.

Identifier: GO:0098684
Parent terms: is a ribbon synapse
Aspect: cellular component
Evidence codes: IEA electronic annotation; ISS sequence or structural similarity

Genes annotated directly (1):
- EGFLAM (EGF like, fibronectin type III and laminin G domains): is active in, ISS (part of synaptic cleft; part of outer plexiform layer of retina); IEA

Genes annotated directly: is active in, IEA (8):
ATP2B1, PACSIN1, CACNB2, SH3GL2, DAG1, CLTC, ATP2B2, CPLX3
